Primary effusion lymphoma
Homo sapiens, Enrichr library Rare Diseases GeneRIF ARCHS4 Predictions

Set type: genes associated with a disease
Resource: https://www.ncbi.nlm.nih.gov/gene/about-generif

Genes (200):
ABCA7, ADAM8, ADAR, ADCY7, ADGRE2, ADGRE5, AKNA, ANAPC2, ANXA11, AP5B1, APOBR, ARAP1, ARHGAP27, ARHGAP30, ARHGAP4, ARHGAP45, ARHGEF1, ARHGEF2, ARRB2, BCL3, CCDC88B, CD53, CDC42SE1, CHST11, CHST15,
CMTR1, CORO1A, CRTC2, CSF2RB, CSK, CSNK1G2, CTDSP1, CTSS, CYTH1, CYTH4, DCAF15, DENND4B, DNM2, DOCK2, DOCK8, DOK3, EFHD2, EHBP1L1, EHD1, ELF4, ELL, EML3, FBRS, FGR, FMNL1,
FURIN, GAK, GBP2, GMIP, GNAI2, GPSM3, GRAMD1A, GRK2, GRK6, GRN, HCK, HCLS1, HELZ2, HLA-A, HLA-B, HLA-E, IGF2R, IL10RA, IL17RA, IL4R, IRF1, ISY1-RAB43, ITGAX, KDM2A, KDM6B,
KHNYN, KLF13, LAPTM5, LCP1, LCP2, LGALS9, LILRB2, LILRB3, LITAF, LRCH4, LRP10, LSP1, LYN, MAN2B1, MAP3K3, MAPKAPK2, MCL1, MGAT1, MOB3A, MSN, MX2, MYH9, MYO1F, MYO1G, MYO9B,
N4BP1, NADK, NBEAL2, NCF1, NCF1B, NCF1C, NCF2, NCKAP1L, NFKB1, NFKB2, NINJ1, NLRC5, NOD2, OAS2, OGFR, OSCAR, PACS1, PARP10, PBX2, PIK3AP1, PIK3CD, PIK3R5, PILRA, PIM3, PLCB2,
PLEKHO2, PPM1M, PPP1R18, PPP6R1, PRKCD, PRMT2IP, PTK2B, PTPN1, PTPN6, RAB35, RAPGEF1, RARA, RASSF5, RELB, RELT, RHOG, RIN3, RNF19B, RPS6KA1, SBNO2, SECTM1, SEPTIN9, SH3BP1, SHKBP1, SIGLEC9,
SIPA1, SLC15A3, SMAP2, SMCR8, SPI1, STAT5A, STAT5B, STAT6, STK40, STX11, STXBP2, SUN2, TAP1, TBC1D2B, TCIRG1, TEP1, TFEB, TGFB1, THEMIS2, TICAM1, TLN1, TLR2, TLR8, TMC6, TMEM127,
TNFAIP2, TNFRSF14, TNFRSF1B, TNIP1, TRAF1, TRAPPC10, TRAPPC14, TRIM25, TYK2, TYMP, UBALD2, UNC13D, UNC93B1, UPF1, VASP, VSIR, WAS, WDR1, WDR81, WIPF1, XPO6, ZC3H12A, ZDHHC18, ZDHHC5, ZNF710
